Organism: Homo sapiens
Source: ChEA3 tissue library, upper GI
Content: genes co-expressed with the factor in samples of this tissue

Co-expressed genes (300):
RP11-701I24.1, RP3-403A15.1, SULT4A1, NTN5, AC092569.2, RP4-728D4.3, RP11-47G4.1, RP3-522D1.2, CTD-2533K21.1, HOXB4, FAM86GP, CDK14, LAMTOR5P1, RP4-635E18.9, GPRIN2, NPM1P39, RP11-29H23.5, FBXO3, RPS4XP8, NXPH4, ZC3H11A, CHRNB3, ZDHHC17, KLHL27, CALHM5,
HECW2, PABPC1P7, AC073069.2, RP11-820I16.2, PAPOLB, DNAJC19P1, CHORDC2P, PABPC1P8, ARHGAP33, RP11-1281K21.1, KLRC1, SOHLH2, PHOX2B, RP11-241F15.7, KNOP1P4, GPR143, AL121578.7, SEC14L1P1, RPS7P15, BUB3, ADAMTS19, FMO6P, GP5, TARS3, ZPR1P1,
FIP1L1, ARGFX, STBD1, RP11-271C24.3, LIMS2, MARK2P4, TRDMT1, RTN3, UBIAD1, U2SURP, CYP2C8, TM6SF2, HMGB1P21, ST7, RPL9P18, RPL23AP55, GALNT1, CCDC27, POFUT2, NECAP1, UVSSA, SNRPCP13, NOP56P2, CROCC2, AGR2,
RPL21P133, PAFAH1B1, NUBP2, ARHGAP35, RPL7AP60, U2AF1L4, CMTM2, BAHCC1, ACTL6B, ZNF248, WDR55, CLASP1, RB1CC1, SHANK2, WEE1, PIP4K2B, ZNF547, SLC9A7, DIABLO, ZPLD1, PTMAP1, SLC22A8, RHD, MAGEA8, AC092155.1,
CLMP, RPL21P132, MYO1G, SRP19, UBE2G2, SPATA16, AC005752.10, CNGB1, GNG3, RP11-1415C14.4, KIDINS220, RADX, ADAMTSL2, FAM163A, ZFC3H1, C1orf53, RP11-963H1.1, GAPDHP64, CAP2, RP11-163E9.1, RP6-159A1.2, RBM28, RP11-364B14.3, PPWD1, FCF1P2,
ZNF711, DDX42, BNIP3P1, CRYZ, ANKRD26P3, SLC36A4, EEF1E1, NDUFA9P1, ZNF497, TMEM196, PCDHA10, RP11-75L1.2, FNBP1P1, ADGRL1, MUC12, C12orf76, TENT2, RWDD4P1, SRPK3, CH17-248H7.3, ZIC4, CEP170, CTD-2649C14.1, CD1D, AC008065.1,
CLP1, ERMN, GNAQ, AIMP1P1, TMSB10, SOX12, BRPF3, MEIS3, C6orf120, LRRC3B, RP11-420K10.1, RP11-841C19.1, RP11-613H2.2, CAPN10, PCDHGB1, ZSWIM5, RP11-34P1.1, RP11-77O7.1, EPCIP, TRIM22, RIMS1, LIG4, MRPL37P1, SLC5A9, SPTSSA,
TBX21, RHEBP1, RAB32, PFKFB4, PDE6G, TTC9B, H2AC18, CATSPERQ, GPR37, PREX2, DNAJC19P6, AC010132.11, RP11-292B8.2, RNF115, ADRB3, RDH14, FAR1, DPPA2, KCNA3, CUEDC1, DDAH1, NEU3, POLN, AC000095.12, RP11-395P16.1,
H2AC9P, RP11-15H20.8, CLU, KISS1, RP11-290D2.5, TRIM5, ELOCP31, CRTC1, RP11-473O4.1, BACH2, AQP11, RP11-448N11.2, DOCK10, RP11-766F14.2, TMEM255A, PRTG, IAPP, SOX7, RP11-329N22.2, AGAP7P, GRIK4, AXL, BTBD17, ADA2, YJEFN3,
RYR2, MRPL22, POLG2, KCNH8, TBC1D3P2, RPL23AP52, CD46, COL11A2, RP11-133K1.1, PCDHB4, CHRNA3, RP11-163O19.16, MEF2A, PNMA1, CYP7A1, CH17-164J11.1, TSTD2, CHML, IMPDH1P10, MON1B, FGD6, MTCYBP19, RPL35AP32, HNRNPA1P47, RP11-433P17.1,
FOLR3, STEEP1, CFL1P7, MTND5P29, CTTNBP2, RP11-1070A24.1, EBF3, RP11-317B7.2, COL26A1, RPL7L1P3, AC126365.1, FRG1KP, TRAF1, GRK5, TMEM178A, BOLA2B, SRSF10P1, RP11-395C17.1, PYY, UQCRC2P1, UBE2FP3, ENPP1, RP5-1068B5.1, SLC25A5P3, IFITM10,
DUXAP7, AC009313.2, POM121L8P, CTD-2132N18.3, RP1-290I10.2, CD177P1, CASP5, HOXC8, HPF1, RP11-366L18.1, DUSP23, PDC, RP13-650G11.1, ZCCHC10, SLC26A3, SRPK2, ACTR1A, CHAMP1, RP11-505K1.1, RPL21P43, OR5AO1P, ZZZ3, CSRNP1, KATNBL1P2, EIF1P7

Transcription factor: ZNF10 (zinc finger protein 10)
